Transcription factor: ZNF426 (zinc finger protein 426)
Species: Homo sapiens
Database: ChEA3, ARCHS4 co-expression library
Content: the 300 genes whose expression follows the factor's most closely across public RNA-seq samples

Co-expressed genes (300):
CCDC122, FAM221A, ZBTB8B, ZNF793, CA5A, HNRNPA1P54, U2AF2, ZNF26, ZNF713, ZNF891, PCDHB1, TCF23, ASB3, KIR3DX1, WTIP, PCDHA4, MCF2L2, NPFFR1, CFAP69, INTU, HTN1, PPP5D1P, UPF1, TMEM212, APH1A,
GANAB, AP4S1, ZBTB8A, ISY1-RAB43, OLA1P3, INO80C, FAM228B, CATSPERG, SPATA6L, PKD1L2, TSLIG3C, ADAMTSL3, ATXN7L3, MEIOC, ACOT11, GALR1, ZNF506, ZNF774, SZRD1, CCDC169, TRIM73, ZNF850, WDPCP, RNFT2, MOGS,
ZNF562, MINK1, SHISA9, ZNF556, MORN3, OR7D2, GNB1, MPV17L, LRRC57, ZNF431, RAB35, HCAR1, SLC35E3, ATP1A4, NXNL2, BAG6, RAB1B, NUCB1, AKT1, ZNF8, TIGD1, TLCD2, ZNF382, ZNF665, PPP1R9B,
FAM227A, CHMP4B, ZNF100, PRPF19, ARF3, NFE2L1, SPATA17, CYSLTR1, CEP43, RILPL1, ZNF674, TMEM192, RPAP2, GNB2, KCNV1, HDGF, ABCA9, FRK, TEX9, RBM22P2, CCDC125, PRKCSH, TRIM72, ZNF70, SCLY,
NELFB, PGBD4, P4HB, XPNPEP3, SDF4, IZUMO2, FOXL2NB, ORC4, TRAF7, EFCAB6, PPP6R1, ACBD7, MYLK3, INPPL1, FSIP2, ASPA, METTL21A, PDE11A, RPS6KA5, GTF2IRD2, CLN5, SHOX, ZDHHC15, NACC1, NOP9,
LINC02210, LRRC59, PDZD7, AGO3, SLC14A2, ZNF829, GSTO2, MGAT4B, ZNF557, PTPA, GADL1, EFCAB12, FBXO15, TCAF2, KIF6, TPH2, RAB5C, CFAP92, ZNF320, ZNF814, CAPNS1, PAAF1, ZNF519, FLII, ODF2L,
CENPB, AKR1B15, PRRC2A, BCAS4, HNRNPUL2-BSCL2, HELB, ZNF383, PBX2, TOGARAM2, GTF2IP7, CNR2, MOGAT3, ZNF471, CCDC90B, P2RX5-TAX1BP3, ZSCAN30, NMNAT1, TAOK2, MTO1, ARHGDIA, ZC3H8, FER1L5, FGF13, CCDC30, STPG1,
SMG5, CTDNEP1, PRKACA, STK33, RAD23B, MIPOL1, KIAA1328, HNRNPUL1, ZNF554, TMEM266, ASTN2, FAM168B, BLTP2, HYKK, SH3BP5L, CLUH, DMAC2L, LCLAT1, USP8, LASP1, TCEANC2, CA5B, CIC, SMARCD2, SEC61A1,
ZNF99, ERF, LRRD1, IGFL4, GABPB2, YKT6, GRINA, ZNF716, LAMP1, EIF4G1, LHFPL5, ATP1A1, ZNF333, CNKSR3, GLYR1, SNRNP70, ZNF385C, C5AR2, ADAM32, LDHAL6CP, HNRNPL, KDM5C, HTRA4, MRPS17P1, SLC9A4,
INTS1, CYB5R5, EEF2, TTC7B, POU5F2, GLB1L3, MAZ, PCNX3, NUGGC, SART1, EYS, ANAPC2, UBTF, CFAP221, PDE4C, ZNF37BP, ADGRD2, TFAP4, TMEM259, SCAF1, GSG1, HINFP, HIRA, FBXO48, TRIM28,
CERS2, COX18, ZNF785, C2CD3, NOMO2, F2RL3, DNAJC5, ZNF670-ZNF695, GLIPR1L2, TMEM68, SLC4A2, LRRC74B, SBF1, TMEM182, PCDHGA6, WDR1, PNPLA6, ABHD1, PPIAL4G, SLC39A7, ANKRD52, ZNF626, ZBTB7B, GNRHR2, DAZAP1,
PLEKHM2, TCTN1, PTGR2, CYP27C1, USP5, TPTE2P2, EPPIN, GEMIN6, UBE2Z, NANOG, MMS22L, FAM120A, SFXN2, PKM, TBC1D9B, SLFN12L, PXMP4, REXO1L1P, OGFR, CHPF2, LRRC36, DVL1, SND1, SLC25A16, GK5
